GO term: mammillary body development
Species: Mus musculus
Database: Gene Ontology annotations
Description: The progression of the mammillary body over time from its initial formation until its mature state. The mammillary body is a protrusion at the posterior end of the hypothalamus that contains hypothalamic nuclei.
Identifier: GO:0021767
Parent terms: is a animal gross anatomical part developmental process; part of diencephalon development; part of limbic system development
Child terms with annotated genes: mammillary axonal complex development (2)
Aspect: biological process
Evidence codes: IEP expression pattern; IMP mutant phenotype

Genes annotated directly (1):
- Foxb1 (forkhead box B1): involved in, IEP PMID:11170346; IMP PMID:15654859

Further genes annotated to more specific terms (1):
Zeb2
